# PMC8247203-12894 2021 856 MOESM1 ESM.docx-0-Up-regulated Genes Good Prognosis HR 1 Quadratic Down Genes 3

Organism: Homo sapiens
Source: Enrichr library Rummagene signatures
Set type: gene sets mined from supplementary tables of open-access papers
Resource: https://rummagene.com/

Labelled up (26):
FLRT3, CP, PSG7, NR4A2, PSG6, CEBPD, TGM4, B3GNT5, DKK1, RND1, PSG1, ZFP36, JUNB, PSG9, CEACAM6, NR4A1, CEACAM1, SOCS3, PSG8, CEACAM5, ERRFI1, PSG3, SIK1, CLDN1, CEACAM7,
PSG4

Study: PMC8247203
